microRNA set: GO0002080 acrosomal membrane
Species: Rattus norvegicus
Database: miEAA, miRWalk GO mature

microRNAs (3):
rno-miR-29c-3p, rno-miR-29b-3p, rno-miR-29a-3p
